Organism: Homo sapiens
Source: miEAA, GO Annotations indirect mature

microRNAs (101):
- hsa-miR-16-5p
- hsa-miR-122-5p
- hsa-miR-6791-3p
- hsa-miR-890
- hsa-miR-764
- hsa-miR-20a-5p
- hsa-miR-377-3p
- hsa-miR-766-5p
- hsa-miR-4446-5p
- hsa-miR-130b-3p
- hsa-miR-301a-3p
- hsa-miR-6077
- hsa-miR-504-3p
- hsa-let-7f-5p
- hsa-miR-5571-5p
- hsa-miR-3652
- hsa-miR-1261
- hsa-miR-203a-3p
- hsa-miR-4755-3p
- hsa-miR-20b-5p
- hsa-miR-5590-3p
- hsa-miR-543
- hsa-miR-892a
- hsa-miR-6754-5p
- hsa-miR-3666
- hsa-miR-5001-3p
- hsa-miR-584-5p
- hsa-miR-6763-3p
- hsa-miR-4284
- hsa-miR-6873-5p
- hsa-miR-625-5p
- hsa-miR-222-3p
- hsa-miR-6856-5p
- hsa-miR-6758-5p
- hsa-miR-136-5p
- hsa-miR-3934-5p
- hsa-miR-6778-3p
- hsa-miR-6794-5p
- hsa-miR-6837-5p
- hsa-miR-6716-3p
- hsa-miR-190a-3p
- hsa-miR-8057
- hsa-miR-24-3p
- hsa-miR-130a-3p
- hsa-miR-4318
- hsa-miR-3609
- hsa-miR-4693-5p
- hsa-miR-188-5p
- hsa-miR-5579-5p
- hsa-miR-4270
- hsa-miR-155-5p
- hsa-miR-411-5p
- hsa-miR-1277-5p
- hsa-miR-301b-3p
- hsa-miR-5011-5p
- hsa-miR-26b-5p
- hsa-miR-6866-3p
- hsa-miR-6836-3p
- hsa-miR-4739
- hsa-miR-93-5p
- hsa-miR-454-3p
- hsa-miR-3713
- hsa-miR-125a-3p
- hsa-miR-519d-3p
- hsa-miR-331-3p
- hsa-miR-526b-3p
- hsa-miR-4724-3p
- hsa-miR-4728-3p
- hsa-miR-335-5p
- hsa-miR-7106-5p
- hsa-miR-3662
- hsa-miR-6809-3p
- hsa-miR-3135b
- hsa-miR-7113-5p
- hsa-miR-142-5p
- hsa-miR-323b-3p
- hsa-miR-106b-5p
- hsa-miR-25-3p
- hsa-miR-5006-5p
- hsa-miR-3679-3p
- hsa-miR-4295
- hsa-miR-4753-3p
- hsa-miR-3174
- hsa-miR-6784-5p
- hsa-miR-4441
- hsa-miR-106a-3p
- hsa-miR-6829-3p
- hsa-miR-4639-5p
- hsa-miR-17-5p
- hsa-miR-1321
- hsa-miR-106a-5p
- hsa-miR-4796-3p
- hsa-miR-4756-5p
- hsa-miR-148b-3p
- hsa-miR-548ah-5p
- hsa-miR-3150b-3p
- hsa-miR-4784
- hsa-miR-4430
- hsa-miR-4716-3p
- hsa-miR-4685-5p
- hsa-miR-4678

microRNA set: CCR3 chemokine receptor binding (GO:0031728)
